Set: CEBPB (part 2 of 4)
Species: Homo sapiens
Database: Harmonizome dataset ENCODE Transcription Factor Targets
Description: CCAAT/enhancer binding protein (C/EBP), beta. This intronless gene encodes a transcription factor that contains a basic leucine zipper (bZIP) domain. The encoded protein functions as a homodimer but can also form heterodimers with CCAAT/enhancer-binding proteins alpha, delta, and gamma. Activity of this protein is important in the regulation of genes involved in immune and inflammatory responses, among other processes. The use of alternative in-frame AUG start codons results in multiple protein isoforms, each with distinct biological functions. [provided by RefSeq, Oct 2013] (NCBI Entrez Gene Database, 1051)
Link: http://www.ncbi.nlm.nih.gov/gene/1051
Set type: transcription factor
Association: target gene-transcription factor associations by binding of transcription factor near transcription start site of gene
Measurement: transcription factor DNA-binding by ChIP-seq

Genes, continued:
HUNK, ALKBH8, SPMIP3, PLXNB2, PCDHB4, CANX, ASIC3, RUBCNL, MIR1281, PAX5, LINC00273, MORC3, PGD, EHF, AADACL4, ATG9A, PDCD4, PPAN, PGBP, COX10, HDAC4, GLS, OR4M2, INTS4, CFAP68,
MIR376A1, N4BP2L1, GNAQ, OR2A14, FZD9, NIPAL1, AZIN1, ANAPC5, PDIK1L, ABHD2, NUBP2, MIR379, CD22, MRGPRG-AS1, HOXC10, MOAP1, OR7G1, BLOC1S5, C6orf52, EPPIN, PCDHA11, CCT6A, DRD4, MCOLN1, P2RY11,
LOC100129917, RETREG1, LAT, GFOD1, LRIF1, IFIT1, C16orf86, NET1, EVL, CYSRT1, LOC100506085, ACP5, FAM86FP, FZD8, MGLL, CIP2A, AOX1, NPPA, LOC389705, FRMD6-AS1, PLRG1, NCF2, KBTBD2, DPP7, PLBD2,
CTSA, PLA1A, C4orf46, BYSL, CLEC6A, COL4A5, LY6D, OIT3, IL17RE, DNAJB12, AAAS, TLCD3B, IPO5, CST13P, ADH6, PLEKHB2, LIX1L, CRIPT, DBIL5P2, ODAD3, MIR4521, MED30, HECTD3, LPAR2, GUSBP11,
CNOT7, MRM1, HEPACAM, SLX9, APPL1, DENND1B, PLEKHA8P1, PRLHR, H2AC4, PEX11G, NR2E1, COL6A5, PALMD, COPB2, CARM1, ELL3, LRRC73, IKBKB, IFI44L, PPEF1, IRF9, CCDC148, NTN4, LOC646214, MRPS11,
ITGB1, ABCG2, ANKS3, HYDIN, CYB5R3, FKBP10, CEP70, MANEA, CAPRIN2, POU2F1, GABRE, POFUT1, BEX4, LKAAEAR1, BUB1B, NDUFA3, NUTF2, GAS2, COA1, HYCC2, KLHL12, CCDC68, CREBL2, LOC100130093, GNB1L,
NBPF15, HHATL, EPB41L5, ANKRD2, MADD, GCSAM, MEX3B, EXO5, NT5C2, CCSER2, FBN3, DCPS, G0S2, PMS2, DOCK8-AS1, ARHGEF2, FAM149A, MIR137, FAM163B, CRYM, MCFD2, BLOC1S2, OR51D1, CCDC27, LOC554223,
PGLYRP4, ADGRL3, MIR631, LUC7L3, AMBRA1, LMTK3, MIR2682, ACAA1, GPR161, MIR3606, EAF2, GLRX3, CECR2, PLIN4, CASK, CFAP161, APEX2, AAR2, DDX59, EPC2, CCDC88B, ARID3B, CPLANE1, BEND4, LTBP4,
ATP11AUN, MROH7, CORO2A, ATP2B4, ERCC6L2, MIR486-1, LHX3, LINC00619, MIR614, LRFN5, FAU, MIR429, CYP27C1, PI4KA, OR51M1, CORO1B, HMGN2, FGFR4, CC2D1A, CD101, NSA2, ERMN, C11orf24, MMAA, BAIAP3,
IGDCC3, FOXC2, FBXL21P, BHLHE41, RETREG3, C11orf91, KRTAP10-10, PRMT1, DCLRE1A, NCLN, LOC150776, DPP4, MDN1, NNMT, CNNM3, POGK, NPAT, OXLD1, MYLIP, LAMA5, F7, COASY, POLR3K, ARVCF, MIDEAS,
DHRSX, NPR1, MIR4422, PDXK, HBG1, VPS35L, CIAO2A, NWD2, NOL11, HIRA, DNAJC9-AS1, KIF17, ACE2, EPHB6, KCNF1, NEURL1, KRTAP3-2, LOC441454, MBNL1, PPIAL4F, CFAP144P1, MIR3154, NPTXR, OSGIN1, PDSS2,
ADGRB2, MFAP5, EME2, MYLK2, OR2T34, GPR37L1, RUSF1, ODAD1, OLAH, PLAT, POLR2J4, MYO1F, CTSO, ALG2, PHAX, NUP107, KIF20B, HRH1, MRPL54, DYNLRB1, NECAB3, GNAL, KAZALD1, LRRC8D, NOXRED1,
HLCS, FAM168B, GPR137B, LRRFIP2, C9orf78, MARK2, MYO1D, PINX1, MYO18A, EPPK1, MTRF1, COG1, GORASP1, WDR97, GRIN2A, ATP5MC1, GNG5, EID2, MIR128-2, HEATR5A, ACMSD, KANK3, POMZP3, MIR3913-2, CLVS2,
EIF4EBP2, IGSF23, MIR618, TSPOAP1, ARL6IP5, CPSF1, MIR4484, MYH7B, PLOD2, MIR3928, KDM7A, LOC284865, TOGARAM1, CXCR4, EPO, NOD1, SGF29, MIR3191, AKAP1, LRTOMT, MELTF-AS1, MACROH2A2, CHST3, NOG, PIERCE1,
LRRC8C-DT, ALOX12B, MPP2, MRPL23, ARHGAP35, MIR4646, LRRTM4, NSMAF, VPS50, ARL11, FOLR2, PLEKHA1, PLA2G4B, INHBA, CCR5, POU4F1, GPR21, AUP1, OPCML, DNAH7, LOC100505478, DPP8, COX14, PRDM5, HEPACAM2,
MIR4802, PARP1, MIR192, NDUFB3, LOC100499489, CDKL4, PLEKHB1, ARHGEF26-AS1, PDLIM2, ABCB10, LOC286370, CDIPT, CCNP, DNAJC25-GNG10, DENR, MEIOB, CAPZB, MIR4683, FGD6, CD2, NLK, NR2C1, ASPSCR1, GNG11, AGL,
POFUT3, HMGXB4, CORO7-PAM16, ABHD14A, MIR4254, PRDM1, DYNLL1, PDGFRL, DEPDC5, NRAS, HCN3, MRGPRF, MCM3AP, KLK6, HCFC1R1, KCNE2, MIR382, PLEC, MPHOSPH10, ENGASE, LOC728084, PLEKHA5, METTL23, MIR378C, MIR4751,
EIF2AK4, FGF14, CASTOR1, LOC220729, KCNJ3, INO80B, APBA3, PARVG, ANKK1, MIR2117, PDZD8, MGST2, MIR4434, PRC1, DIPK1B, NSMCE2, HSCB, FICD, NCBP1, PLCD3, MRGPRX4, POMT1, MIR3158-1, GIPR, HULC,
ELK4, CD46, CYP39A1, KLHL40, DDR2, GDPD5, C11orf71, MT1L, MIR4500HG, FBXL16, MYOF, KCTD1, CRMA, MIR3143, EPHA5, NUCKS1, NDUFC2-KCTD14, OR13J1, GEMIN6, EPB41L2, DEPDC1, SLC66A1, FCAMR, GID8, MIR4804,
NCKAP5, LOC554206, ARMCX6, NRF1, BMS1, GNAI1, ITM2A, MMP15, NDUFV2, DDX28, GUCY1A1, NPAS2, EPHB2, CCRL2, ASPA, C1QTNF5, FBXO2, IHH, ASH1L, MIR7-3HG, SNHG28, LOC729609, PAGR1, CAPS2, GIMAP1,
CGN, HYI, MIR375, PPP6R2, BHLHE22, MVB12A, TSLIG3B, ARAP2, FLACC1, KCNJ2, NUP62CL, INSR, NLGN4X, CARMIL1, MIR2052, CAAP1, ARHGDIB, IL6ST, AMMECR1L, C19orf73, EVA1C, EIF4G1, PGF, ARSG, GGCT,
PI15, EEF2K, CPNE4, LINC00469, EBAG9, MIR512-2, ANAPC13, FAM81A, BOLA3, EXD3, B4GALT6, NAT14, FBN1, CCDC140, MFN1, CXXC1P1, MIR632, CCKBR, TRIR, NR4A3, HAS2-AS1, INPP5J, LEO1, ARHGAP19-SLIT1, PDPK1,
FSAF1, CABP1, PKHD1L1, LINC00488, TAFA2, LEPROT, CCDC159, PLEKHG1, OR7G3, FANCI, NFE2L2, EI24, ING3, OSBPL3, MRPS16, MIR2355, ATP11A, ECHDC3, RIPOR1, NLRP14, CLMB, MYORG, LINC00303, MRPL22, DENND2C,
IFT140, INTS13, ENDOU, EXT2, SHTN1, DCAF12, TSLIG2, OLIG1, PBX4, AIG1, PPARG, CENPB, LPL, MAP3K6, PHF19, DFFB, FBXO25, H2AC13, MED24, CKAP5, MAVS, IGF2, NUDT1, LINC01558, MIR548D2,
NDUFC2, LOC100130331, CES4A, MSL2, DPY19L2P1, ORM1, CRMP1, C19orf81, LOC728743, CAMTA2, NCOA4, DDIT4L, PLOD1, BUD31, GNAZ, FAS, CHRNA3, KLK8, PRDM9, PPP2R5C, CATSPERD, GUCY1A2, LYSMD3, C2CD3, COL4A1,
IRX4, CNNM4, FLJ42102, DRD3, ALDH3A2, FLVCR1, KEAP1, OLR1, BAZ2B, ANKRD1, LYST, GPS1, DEFB125, PIP4K2B, IQCE, GPC4, IFRD2, GNL3, OAS1, MED4, CEPT1, CENPM, THAP12, DEFB132, JOSD2,
DPP3, IRAK3, PHF2, ICAM5, CCT4, ARL4D, ADCY10, MFAP4, CMPK1, EIF3I, LINS1, CDC42EP4, NFKBIA, KRTAP27-1, GCLM, DLG1, LAPTM4A, CYP2U1, DHFR2, NDUFB11, GPR78, TMEM268, PPCS, INSIG1, HSD17B10,
CUBN, BCL11A, BPIFB4, IBTK, GPC6, CWF19L1, LOC729080, HIF3A, KCND3, APH1B, CCPG1, GABARAPL3, CAPN8, NKTR, CRIM1, ABLIM1, HTRA1, GRAMD2A, ATF2, ATOH1, NHSL1-AS1, BMPR2, CCAR1, ADAM9, PPBPP2,
LAPTM5, MIR1306, DLAT, ADH4, PLEKHA7, PKIG, PIGO, NEK6, IL17RC, MIR138-2, KIFC2, ITGB3BP, ATP9A, FBXW7, LAMC2, PDGFRA, CCR7, ATF7IP2, KLHL18, ITK, DENND11, LOC339529, PARP6, EFR3B, ALOX5AP,
LINC02902, MID1IP1, FDFT1, FOXJ3, TMEM250, ARL1, LOC100289511, ASGR2, CHRND, DCHS2, PAK4, ARRDC5, KLC1, KIFC3, LINC01555, HADHA, LRRK1, NME4, LYPD6, MRPS33, HCCS, PCDHA5, MAEL, CPSF6, ALG8,
CPNE8, C19orf12, KBTBD6, CHST13, ARAP3, POLD3, H3-3A, CYTOR, FIMP1, NME1, FNIP2, PLXDC1, AMDHD1, H4C2, ITGB2, ECHDC2, LINC01590, CBLL1, KCNH8, AACS, APOC3, MIR3150A, MIR648, MB, PARD3B,
LDAH, CDC23, INO80C, CDCA2, ANKRD33B, PLEKHA2, C21orf91, FAM222B, MFAP1, C3orf80, EFNA4, TSLIG3C, MYO19, DNAJC12, LOC653486, MED11, PNP, MMAB, ASPDH, CNOT10, LOC100132111, ARID5B, ARHGEF12, KPTN, DLG5,
LRRC36, GFPT2, BCR, CCT7, AQP3, GADD45B, CBFB, MIR4272, IL15RA, FBXL20, LAMP1, CXCL2, ARMH1, H4C3, CEP57L1, KCNMB3, PCDHGC5, EFCAB9, LOC253573, ARPC2, GALNT13, ADRA1D, CMC4, CHPT1, MATN4,
NCF1C, MSRB2, HOXA11, MIMS2, ABCE1, PLEKHG3, ITGB8, LOC646862, OLFML2A, MRPL52, NUDT21, PNLIPRP2, PRKCG, MFSD1, AQR, L2HGDH, MNX1, HNRNPC, MIR2116, COMMD9, PNO1, CD59, IL22RA1, NME2, CNTLN,
POLR2K, DHODH, ELMO1, H3C4, DGKA, ASB18, MIR9-1, FRMD5, GALNT2, CDPF1, CCDC85C, CLOCK, HDX, ANKUB1, NR6A1, FFAR2, FUNDC1, CYREN, CACNB3, CEP350, AP3B1, MIR23AHG, CDR2L, NUP42, C10orf120,
OVOL2, EEF1D, GINS4, MEF2A, ANKRD34A, DERA, CEP43, GPR83, ACP6, MAPK10, CUTA, ACTR10, BOLL, ADAMTS4, PIMREG, OPALIN, FIZ1, KIRREL2, CEACAM19, MIR647, PDLIM5, PITPNA, MYEF2, CHAT, NHS,
MROH2B, CLU, PLEKHG2, GJB4, AQP5, EGR1, MRPS34, CA13, EMSY, GRK3, PCNP, COX7A1, LOC286238, MSN, NBN, IL22RA2, FAAP100, MAD2L2, ARHGEF28, KLF1, PIGC, GNPAT, PCGF6, FPGS, HSF2BP,
MIR1251, DFFA, EMILIN2, OIP5, BAK1, MTFR1L, DSCR8, IDE, GAR1, MSL3B, GMDS, PLA2G4C, OCIAD1, DDX39A, DPYD, ANXA9, DCUN1D3, NDUFS7, HSD52, C4BPA, NINJ1, MTM1, ABCC8, EEF1AKMT3, MIR1976,
LOC644961, CCDC9B, HOMEZ, MAST4, ALG12, C12orf60, KLRC4-KLRK1, FSBP, ERMARD, ATP6V0CP3, GUCA2A, LINC00261, CCAR2, CSN1S2AP, MLXIPL, MIR583, NACC1, COX6A2, MIR4517, RETREG2, BCRP2, MT1DP, DPH5, MESP2, PKD1L1,
ETV4, POLDIP2, NTNG2, LRRC4, CSF1R, CORIN, GGA3, PRKD3, AFG1L, GNL3L, CAMK2D, CXCL3, ANKRD9, ARSD, KLF16, KRTCAP2, DDX3X, GGACT, HDGFL2, LOC100134868, HCN1, MTHFR, LINC02693, FBL, MRTO4,
FMN1, DIO1, ACTL6B, SLIRP-OT1, GRM7, HRCT1, FGF16, MR1, MIR30E, CD68, MIR1307, CDC123, ARHGEF16, CDO1, DRC8, GABARAPL1, ESCO1, LHPP, LIAT1, DNAJB11, JAM2, NFAM1, ATP1B1, DPH1, LYN,
PFKFB2, ATG13, LOC100128531, FYCO1, ATP1A4, NDP, NISCH, CXCL8, NAGS, LTF, DARS2, GTF2I, MAB21L2, MTHFSD, EED, MGC16275, VXN, SHLD1, MRTFA, FYB1, LINC00518, PELP1, ATP5ME, MARS2, NIBAN1,
CWC25, MRPS35, MUL1, MMADHC, ADGRF3, PAN3-AS1, ABCA1, MMP11, OR6N1, GPR39, DNM1L, ETF1, CELA2A, MIR4280, AVEN, HES1, CHCHD10, HDAC10, MRPL58, ATG101, IGLL1, PHYH, GCN1, FERMT1, COL27A1,
FGF22, ABCA6, FKBP15, EYA1, BTN1A1, AK5, DGAT1, ADAMTS9-AS2, AKAP11, FCMR, EPB41L4A, CIAPIN1, GEM, OR6A2, CSNK1A1, NAA20, MIR4747, GPR25, CTDSP2, CES2, LENG9, BAGE2, LINC00410, MPST, MIR3907,
MIR181B2, H2AC16, BUB3, MIR107, LEAP2, HACD2, PDZK1, ACAP3, MIR514B, BAG1, PARVA, GTF3C5, LOC344967, HAS2, PDLIM7, IL18, MIR3197, GLG1, HR, LPGAT1, NFATC1, MYO10, DAZL, H3-4, CD72,
DBT, METTL21A, FBXO3, NR1H2, AOAH, ESYT3, POLR2E, LRRC49, GALNT9, BTG1, CFAP144, LOC100286922, IGSF21, CH25H, CCDC38, PPP1R12C, UQCC4, ISL1, ALG5, CASP9, ARHGDIA, NTRK1, FXYD2, MIR4793, INAVA,
FUT9, MCM4, LOC653653, LOC100507537, HMBOX1, MIR3908, GBF1, EFNA1, KPNA3, NOTCH2, CCDC30, ARL15, IDNK, AGTPBP1, PPIP5K1, NR1I3, P4HA3, DPY19L1, KRTAP5-7, MZT1, OR56B1, PAN3, DUSP22, FLJ41941, ARL2BP,
FMNL3, PALS2, FABP5P3, CCT6A2P, ISLR, DHRS11, PHGDH, MOB1B, LOC100288181, MIR4766, MIR944, MIR4466, MIR376B, FAM181A-AS1, BIRC6, LARP1, CNTD1, CCR8, GPER1, FAM20C, MIR4258, ISG15, KATNAL1, GPR153, CD99P1,
PCSK9, HELZ, BMPR1A, ASB13, DNAJB14, EVC2, NSUN2, ACHE, COL5A3, DNAJB6, DHRS4-AS1, MIR378F, ADAM12, LRRC43, CTDSPL, CYP4F11, NDUFS3, CLIP1, PGS1, LOC283332, PRMT7, NAE1, ELMOD1, NEGR1, NUDT4B,
ENO1-AS1, FOS, LYZL2, LINC02915, LRRC23, PPEF2, APOO, PGPEP1, POLE3, NTF4, OR2F2, ENKD1, EIF3G, FANCG, MIR589, PRXL2C, PCDH7, FADD, CRLF3, GARIN1B, EAPP, FOXRED1, MLC1, CLCN6, COXFA4L2,
MTO1, MELK, PDE3A, DPYSL2, GYG2, CFAP298, KIF5B, HCFC2, PRECSIT, MAPK11, C6orf132, GDPD3, MC3R, ATP1A1-AS1, FN1, EMC9, CHST15, HNRNPH1, PAM, LRRC52, GIT1, OTUD7B, CHD6, AICDA, AP1G1,
OSTCP1, NCOA5, MAGED1, CLVS1, AASDHPPT, CHPF, CLDND2, KDM4C, CEACAM22P, NPFFR2, LAPTM4B, FANCB, PLEKHG5, FBLIM1, CHCT1, DYNC1H1, ECM2, G6PC3, FST, CMTM4, OXNAD1, FGFRL1, GCLC, POLR2L, AGRN,
PKLR, NMNAT1, PCYT2, ATL1, MAPKAPK3, DNAJB3P, GOLGA7, FGF20, GPM6B, NEU1, MYO6, GFM2, CIRBP, CDK18, KRT18, EGLN1, FURIN, CHUK, COBL, MRPL37, SLC66A2, LEMD2, PMF1, PKN2, GDI2,
PANK1, AGPAT2, GPN2, NUCB1, CCDC171, CDIN1, GNPDA2, FGF12, DALRD3, MIS12, ARHGAP21, LOC728739, SLC66A3, ANKRD13D, ARPC5, MIR3155A, DPYSL5, PFKFB1, MIR4432, ADGRE3, MIPOL1, HNMT, ARGFXP2, ASCL5, PFN2,
KCNG3, PPIA, EPN3, CXXC4, BTG2, ISG20, IGF2BP3, CRISP3, CALCRL, C9orf153, CFTR, PRXL2A, FKBP14, CLPX, LAMB3, PEG10, FBXL6, KIF13B, CYB5A, LOC100506083, PFDN1, CLTA, OSBPL10, FTH1, LSM1,
LRRC14, PBK, DPM1, DPRXP4, PLEKHM2, ITM2C, FAM168A, FAHD1, NDUFAF1, C1GALT1C1, NPHS2, CPEB2, FAM162A, NTAN1, FCSK, CATSPERG, JPX, HNRNPA2B1, COTL1, ASPHD1, CCL15, APOOL, CETN3, KIF1C, ELN,
TASOR, CWC22, CCNH, EEA1, CEP68, OGFRL1, CXXC1, NUP58, LYRM9, FECH, PLPP1, BLTP2, MTAP, AHCTF1, LGI1, HAGH, MED27, LIME1, GTF2IRD2B, BORCS6, NAGA, CLRN2, PEMT, F2, C1QTNF7,
ARHGEF1, DENND5B, KLF12, BLM, HNRNPK, GDF5, MIR3666, KNG1, EPHA2, DNAJC28, LGMN, MAML2, COL6A1, CPXCR1, PPP3CA-DT, HBG2, FKBP7, CYP2S1, FASLG, ATG2A, PPME1, OR6W1P, INGX, KRT17, CST9L,
EPHA7, CDK12, HNF1B, BICD2, MIR605, GPALPP1, NENF, NUP153, CCDC102B, CSHL1, OSBPL1A, FGFBP2, MIR1323, FNBP1L, C8G, RUMY1, MLX, MIR3684, EIF2B5, ACTA2, MIR210HG, MRPL45, CCDC28B, PABPC5, ADAM5,
GDPD1, MSRB1, PLD4, AOC4P, EPM2AIP1, NSMCE3, NACC2, RNASE2CP, FBXW8, ARMC12, CLEC17A, NME3, NT5C3B, CASTOR3P, CLIC3, CTU2, CAND1, CCDC146, LRP6, DUS1L, MIR653, PIGG, MICALL1, EID2B, ANXA6,
MIR3663, PPP1R15A, GOLGA4, OR5AU1, PLPPR4, CKMT2, NECAP1, LIPN, PRDX5, CEP104, MIR4797, ATP6V0D1, LINC00615, LINC00596, PANK4, SIRAL2, KIFBP, MIR591, HYAL4, PLPP6, MAML1, FAR2, MNT, CMSS1, MIR451A,
CYB5R1, ERLEC1, FBXO42, NFIX, GPR176, PIAS1, CEACAM21, KRT8, BLOC1S1, GNG4, ADCY6, LDB3, EMG1, FAM114A2, IQCC, DUSP6, GBP1, AR, CRYGN, BANK1, CPT2, KDM1B, MAP2K6, LOC728175, GSTO2,
GAPDH, GLIPR1L1, MSC, MBOAT1, DCDC2, PAWR, PCNA-AS1, GAS2L1, MITF, PCDHGB1, TEPSIN, CEBPE, PCNX1, ETV5, ERCC8, IGSF6, NSUN5, COL3A1, ALKBH3, PPIF, ELMO2, MIR4700, GPR45, HADHB, MRPL1,
PIP5K1A, FXYD1, NEK10, NAMPT, NOL9, FLCN, BBS12, IDH1, MIR4647, LOC727896, LINC00052, ETNPPL, AMN1, GSDME, CHEK2, GJB1, LOC729603, PCCA, MIR623, PHF8, ING4, PLIN5, LINC02908, CEP44, BIRC2,
PLK1, SAXO6, LOC286094, ERAP2, LOC100506713, LYG2, CITED1, CEP128, SLC71A2, MSH3, MIX23, NCR2, LNX1, NACA, KCTD9, CTNNA1, LYZL6, AKR1C4, CFAP52, MRNIP, CASKIN2, FCGRT, MYOG, DIP2B, CLRN1,
NEFL, AVIL, HACD1, DNAAF9, COG6, DPM3, GSC, FGA, AASDH, MIR3689C, MIR4783, GC, ALG13, OR13C9, PDZD4, GPR183, ADAMTS20, BCAP29, FAM120A2P, ANKRD13B, FABP5, CLDN16, CAHM, BTBD2, EXOSC9,
FILIP1L, GOLGA8B, LTB4R, ARL4A, KIAA1614, ERC2, BRIP1, EEF1AKMT1, RIDA, LPAR3, CCNT2, ITGA7, PACRG, MIR4274, PAQR7, GPX7, PRCC, OR1D5, GDF6, CSMD2, LOC100506071, NUDT16L2P, FRRS1, MIR4279, ACOT9,
EIF2S2, EWSR1, PDXDC2P-NPIPB14P, LIN7B, EXOC3L4, CTCFL, CEP85, DUSP14, LGALS12, HMGB2, HARS2, PCGF2, PDE8A, LINC00520, GTSF1, LCORL, NPW, CUL1, ACTN3, LXN, DDHD1, MIR4465, MRPL16, MAST3, MIR3921,
KLHL8, PPP1R10, ANKRD34B, CEMIP, PODNL1, CHRNA9, FAM170B, NKX2-1, HSD17B12, DNM2, C5orf22, FAM53B, GTPBP4, METTL16, PANK3, GYPB, IQSEC3, PRODH2, DUSP1, CD83, KCNN3, NKG7, GGA2, AKR1B10, JMY,
NNAT, COL4A6, IGFBP4, HOXB2, KRTAP5-3, COPZ2, ACAA2, PLEKHJ1, KIF9, CACNG7, MIR503, GLA, HINT2, CCL28, GSE1, KITLG, PPP1R8, MYO3A, PBX2, BBS2, CACTIN, HSH2D, HYAL6P, INSRR, NDUFB8,
CLDN22, BCL7B, CAP1, JDP2, GAD1, PLCB1, MLNR, LONP2, PPIG, CDC26, GLRA3, CELSR1, FAM110A, PLPBP, EFEMP1, CLP1, FAM185A, DYDC1, CADPS2, IMMP1L, C1QBP, FNTA, OPRL1, LOC91450, ACTBL2,
FASTKD2, NUDT15, HOXC9, HBA2, PDZRN3, HFM1, HHLA2, CHMP6, CDKN2C, MTNR1A, GAST, GPD1, FH, LPCAT4, ASXL2, EGFEM1P, GPAT4, CAV2, CDH17, C21orf58, BAGE4, ARMC2, MRPL41, HADH, PUDP,
BRF2, PCDHB2, NGLY1, CRCP, ADGRE1, DCTN6, NSUN5P2, LPIN3, CCNK, ORAI3, CLYBL, GLT8D1, EIF2D, MIR1185-1, LETM1, MIR3615, MMP19, CRYAA, CAPNS2, EGR4, KLHL4, PLCL2, FBXL9P, GCKR, HPDL,
MTX1, MRPL36, HECA, LDLRAD1, ITGA1, MRPL46, EDN2, ENTPD3-AS1, OAZ2, ADRM1, MUC1, MALAT1, EGFR, MAX, MAP1LC3B, LOC100507156, DIMT1, IRGC, PFDN2, LOC148709, BCL2L13, H3C11, MRE11, LINC00242, KIF18B,
NUP205, NRXN1, ETFDH, BCL6, MTRF1L, ATP6AP2, GNL2, MIGA1, CCDC106, ANP32E, LOC100190940, MYSM1, DNMT3A, MIR4668, ISCA2, MAP3K5, INHBE, MOSMO, HORMAD2, PELO, MIR92A1, PARD6B, AK2, GGT5, CFAP61,
HS3ST1, INPP5A, IFT25, LSR, MGAM, GUSBP1, PRDX2, NUDT6, OR2A25, HERPUD2, GPR20, CCDC186, LOC100499194, JARID2, FOLH1, HDAC11, LINC00114, PMP2, NDOR1, FAN1, DSC3, CDR2, CSTA, DERL1, KAAG1,
FCAR, ACSL6, LCP1, LTBR, MYH9, PDZD9, NXPE3, PARP12, AAMP, MED18, NDUFS5, MBTPS1, FBP2, MED15, CD52, ANKS1A, KHDC4, ANKRD29, C1QTNF3, IRF2, MPHOSPH9, ANKRD36, PPOX, MIR3918, NCAPD3,
PEX11A, ANKHD1, CMIP, DZIP3, BAMBI, GUCD1, HMGN1, F9, CIMIP5, CHD4, ATP1B3, MAGEF1, DVL2, DIRC1, NT5C1B-RDH14, ID3, PPP6R1, NCAM1, DUSP19, FAM107B, HAUS6, ESS2, PLEKHH3, ABI3BP, CASP14,
DCTN3, CRIP2, ELOVL3, CPOX, C2CD2L, ATP6V1C2, AFG3L1P, CRTAC1, MAPK14, FBXO34, ERP29, ALDOA, BTN3A2, CWF19L2, MIR300, FGFR1OP2, BORCS7-ASMT, DRC3, MIR1-2, FOXA1, GDF7, FBXO6, FAM117B, GPATCH1, CALR,
MYL6B, LRRC71, MC2R, LOC728730, MIR4453, PORCN, DSCR4, CCN2, PDE4DIP, CCNL1, ARFIP2, CCDC196, PHKB, MIR3187, DELE1, EAF1, CIMIP2A, P3H3, COX5B, CHEK1, HLX, FNDC7, LINC00526, LINC02249, PREPL,
MIR548D1, EGR3, PITX1, PCDHGB5, C9orf152, ITLN1, ESF1, CCDC15, NPHP4, KCNT1, EMX2, C9orf85, DBN1, ALAD, IGF1, LOC145783, KIAA0319L, NAPA, PDHB, FBXO30, FOXL2NB, ALG1, B3GALT6, ADCY3, AAK1,
EIF4E2, MIR4485, FOXP1, HEMK1, APLNR, HOXC4, MCRS1, CNOT6, CCDC66, GML, FEM1B, PKP4, POLR3E, MIR650, ELOVL2, MTIF2, HBBP1, C1D, KIAA0930, CABIN1, ACADVL, AP4E1, FAM171A1, CD63, ANGPT1,
BST2, ABHD5, C8orf44, CASZ1, PLSCR2, AMER3, IFFO1, ELF5, DCAF6, HERC3, AKNAD1, NXF3, PLCG2, GKN2, PNMA2, CLDN6, PPCDC, MMP3, OR2T33, AP2M1, ASAP1, PFN4, MBD3, GPR149, BAZ1A,
OSCAR, OXA1L, DTNA, MIR3609, MIR23A, HDIP1, KRT72, FKTN, PPP1R2, EREG, MTSS1, HOXC6, HLA-L, PIN4, IL17D, ALS2CL, VSIR, PDGFC, GNPDA1, FAM124A, FCHSD2, BAG5, HECW1, POU2AF1, BSPRY,
LDLRAD2, LCN2, DLX1, NUDT7, CALHM5, CHPF2, ASCL2, MRPL42, HILPDA, MIR4292, ECI2, ISCU, CMAS, DAPK3, HEPN1, DUS4L, CDKL2, PEAR1, CCL3, HIVEP1, PAX8, PRORP, EEF1E1, ANKRD13C, KCNJ1,
PPM1K, CRYGA, PPP4R1L, CDK19, KAZN, PHB1, CKLF, MRRF, CTNNB1, NR4A1, CEP170B, MAPK8IP3, EPS15, CRABP1, HMGCR, PCDH15, POMK, CLDND1, LSG1, CPSF4L, PFN1, NEIL1, C11orf65, GGT1, BCL2L11,
OLFML2B, PIPOX, ACKR3, MIR4439, PAFAH1B3, CKB, MON2, BCDIN3D, ALMS1P1, MIR4652, MUCL3, GUCA1A, DISC1, PNMA1, MRPS17, LOC100128682, GSK3A, LRSAM1, CXCR5, EVX2, PPP2CA, LIN7C, LOC100129034, NUF2, BRCC3,
LEP, ALG6, DPH3P1, DKK3, MYO1H, LOC441666, ADIPOR2, LOC400655, CCL4, COMMD2, CRH, EIF4E, IL27RA, MCAM, NDE1, NSRP1, NAV2-AS4, EXOSC6, AASS, NLRP1, GNAS-AS1, CHST4, MIR4651, MIR103B2, FOSL2,
IL13RA2, CCDC7, ASB17, MEMO1, ADA, CBL, ATRNL1, CNTROB, MIR1972-1, MIR199B, EPS8L2, MIA3, LOC100506178, BATF, DIABLO, H19, BDKRB2, ANKRD54, LOC100506321, MX1, ACTR3, PCBP2, MRPS26, MIR645, NAPRT,
CGGBP1, ATP5PD, FASTKD3, AHSG, KAT5, CD300LG, LHX4, B4GALT5, CCDC62, PMPCB, ADGRG6, PCK2, GCAT, LSP1, EIF4ENIF1, ABHD13, PPP1R1A, MIR516B2, EHD1, ADAMTS15, ORMDL1, ITGB5, COL4A2, MAP3K3, PHOSPHO2,
ENKUR, PACSIN2, ITGA4, ISY1, BAGE5, MAN2C1, KCTD2, DDIAS, MIR3199-1, IMPDH2, CFL1P1, FSCN1, EPHA3, ADAM10, ITGAX, BACE2, EPRS1, LBP, IQCF3, LOC100505622, PGR, AP1B1, ACTL7B, CLN6, GUCA1B,
COMT, NSMCE1, ANKRD27, LIG1, IQGAP1, CLDN24, POPDC3, ADAMTSL2, MOSPD2, IVNS1ABP, POLR1G, ENOX2, ADM, MOGAT3, GAB3, CCDC180, AEBP1, PEBP4, MIR4782, MIR374A, GTF2H2, LOC154449, GLT6D1, CNIH1, CEP57,
ELAPOR2, METTL6, KDELR2, LSMEM1, ARHGAP4, ICOSLG, IRGM, FBXO44, LRRN4, MIR421, BACE1-AS, MROH9, LGALS8, DEDD, GTF2H3, ORAI2, ATL2, NBR2, POLE2, EZR, LEF1, MTMR12, GLIPR2, LOC100507557, EMP1,
NIT2, MIR22, NAP1L5, PGK1, CTAGE7P, AKAP12, LMTK2, DMBT1, ALS2, FGF9, DPCD, DSCC1, LOC339803, AGO4, ME2, CSPG5, MUM1, CRYBB2P1, SLEAR, B4GALT2, TSLIG3A, MPZL3, LOC100132215, MYO1B, ARL6IP4,
APOH, GAPVD1, PARP8, GLYATL1, TAFA3, MED13L, DRD1, CIBAR2, KRIT1, LONRF1, PDX1, ERRFI1, ARL5B, CAT, MIR4262, LINC00174, PRICKLE1, BARX2, CNOT8, CDKN3, INTS6, MAP3K10, GTF3C4, MIR573, COPZ1,
AHCY, KLHL33, BMF, COLEC11, HEPHL1, HPYR1, OR2T2, CSNK2A2, FAM167B, ADI1, KCTD10, MRC2, FOXA2, PPP1R7, KRT23, CLIC4, MGC15885, GRWD1, ARL5A, OPN5, MYO9A, PABIR3, HIP1R, PCGEM1, COL4A3,
COX4I1, C22orf39, BLID, ACSS1, MED14, BPIFA4P, ODF2, PPP1R36, ARMH3, SELENOH, PPT1, OPN4, BAD, ATG12, MIR4305, NDRG1, HOXD9, BSG, LMO1, AVP, HAND2-AS1, ERBB3, DHRS9, CYCS, CLEC3B,
GARIN2, HCG26, LOC100268168, PEX26, MAP2K1, PPRC1, ITGB4, IL12A, KCTD4, CYBA, BCLAF1, FAM120A, ACY3, DENND3, ANTXR2, BRD3OS, C6orf89, FOXN4, LINGO1, IL23A, PEX13, HAL, LPIN1, CDH11, ZNG1B,
MARCHF8, PAXIP1, GFPT1, PCMTD1, ARHGEF40, PREP, COMMD7, FRMPD2, OXCT2, EXOC2, LMNTD2, ECH1, PRDM10-DT, MCCC1, HOXC8, AGO3, LINC00426, H4C15, PRIMPOL, MIR492, PCDHGB4, CNPY2, FLJ44511, DTD1, MCUR1,
MEIS2, LDHB, OSTC, DMRTB1, EMC8, PDAP1, PPP1R26, NETO1, LRBA, MIR4317, DCHS1, MIR4321, POFUT2, AMZ2P1, IFT38, KBTBD8, LY75-CD302, FHAD1, NR1H3, FLI1, FASN, DNAJC9, MIMS1, LPP, LOC100128398,
ARRDC3, MIR3661, POT1, GCNT7, PI4K2B, MIR4257, ARHGAP5-AS1, LGR4, PAXBP1-AS1, MIR4736, MIR373, IFT20, MIR3160-1, ILRUN, CDHR2, PRLR, LOC100130950, DHRS12, H4C11, PAK1, PLPPR1, MIR4803, HGS, PIP5K1P1, MIR548H2,
FAM131C, FAM209A, LINC02393, CUL5, NEK3, LOC100505715, CETP, ALKBH7, NPHP3-AS1, CHAC1, DEFB122, NEK2, EMC10, OIP5-AS1, OR4K17, PMS2P4, MAP7D1, ACTN1, C1R, LOC100288069, HES3, ELF2, MIR554, ARID4B, COPA,
MAGI2-AS3, ERG, AHNAK2, GSTO1, ATG7, KLHL17, AFDN-DT, MIR1233-2, PDE3B, LOC100288637, P2RY8, FAM117A, MOCS2, ACOT13, MEGF8, MGST1, MYOT, CYP27A1, OR52M1, GEMIN8P4, C12orf43, ARFGAP2, INCENP, ATG4B, HMGXB3,
ADD2, GCM2, MBD4, CSTF2, MIR668, HSDL1, CALM2, CPSF3, CD300LD-AS1, LRRC10B, BCLAF3, POLE, DNMT1, HECTD1, PPIL4, METTL9, MTRNR2L4, LOC100133286, CDH5, GAL3ST4, NOBOX, MTMR6, COLGALT1, MIER2, NMI,
KCNQ1OT1, LOC100506844, KRTAP9-9, LOC100132077, CSPP1, KLHDC2, IP6K1, CREBZF, MIR4440, LOC100379224, PPP3CC, CBR3, ITGA3, PDK4, CPNE6, LINC02875, GPATCH4, LOC285484, MIR548Z, PLD6, MACROD1, LSM7, ARL13B, COL2A1, MKNK2,
PKD2, CENPU, MAN2B1, POGZ, DSEL, NHLRC2, OGG1, GOLGB1, FBXO22, FBXO22-AS1, EIF4EBP3, DUS2, CENPF, MIR449C, PROCA1, BSCL2, CEP112, DES, HAMP, LRP2, MIR4674, ARCN1, ZNG1E, H2AC19, CA8, LOC100130992,
MIS18A, PAK6, MAP2K4, ITFG1, DPM2, CELF6, POC1B, PLAC9, ADIPOR1, NOB1, AGXT2, DYNLT1, FLJ22184, POLRMT, HAX1, GPR34, BZW2, GPR55, ATP1A3, CSK, DPPA3, BMERB1, LTBP2, PRICKLE2, KCNJ8,
AZGP1P1, JADE2, DAG1, SPATA46, ACOT11, PPP1R3E, MIR4659B, EXTL2, MIR626, MED23, HOOK2, MED9, ATP5MG, HSPE1, MIR100HG, MAPRE2, LRRD1, PDE6A, MIR4289, C3orf18, ANAPC10, KAT6A, DPY19L4, HSPH1, GPR17,
GNAT1, ANGEL2, IPPK, FER, C17orf58, DHRS7, FOSL1, AGAP2, H4C7, MARK2P9, HTR1A, PCBD2, IP6K2, CAMLG, AMDHD2, MICAL3, H2BC10, MIR3616, NICN1, LOC100133050, DEPDC7, MCF2L, GPT, BLVRB, GTF3C1,
PRKAG2, NXT2, ITM2B, ANTXRL, FKBP2, GRPEL2, C5orf47, CDS1, CACHD1, NDUFV1, NKIRAS1, ZBED8L, ACY1, LOC646762, BCL2, LOC100294362, DYSF, CD151, MIA-RAB4B, ERBIN, NELFA, NT5DC3, GABPB2, CHRNB2, KLHDC8B
